Organism: Escherichia coli K-12
Source: Gene Ontology annotations
Aspect: molecular function
Evidence codes: IBA biological aspect of ancestor; IDA direct assay; ISM sequence model; RCA reviewed computational analysis

Genes annotated directly (4):
- chbC (N,N'-diacetylchitobiose-specific PTS enzyme IIC component): enables, RCA PMID:2092358
- gatB (galactitol-specific PTS enzyme IIB component): enables, RCA PMID:9274005
- mngA (2-O-alpha-mannosyl-D-glycerate specific PTS enzyme II): enables, IBA; ISM PMID:9063979
- srlE (sorbitol-specific PTS enzyme IIBC1 component): enables, IDA PMID:1100608; ISM PMID:8875915

Genes annotated directly: enables, IBA (8):
- fruA (fructose-specific PTS multiphosphoryl transfer protein FruA)
- frvB (putative PTS enzyme IIBC component FrvB)
- fryC (putative PTS enzyme IIC component FryC)
- nagE (N-acetylglucosamine-specific PTS enzyme IIABC component)
- chbB (N,N'-diacetylchitobiose-specific PTS enzyme IIB component)
- fruB (fructose-specific PTS multiphosphoryl transfer protein FruB)
- frwC (putative PTS enzyme IIC component FrwC)
- glvC (putative PTS enzyme II component GlvC)

Further genes annotated to more specific terms (17):
ascF, bglF, chbA, cmtB, frwB, frwD, fryB, gatA, malX, mtlA, murP, ptsG, sgcA, treB, ulaA, ulaB, ulaC

GO term: protein-phosphocysteine-sugar phosphotransferase activity
Catalysis of the PEP-dependent, phosphoryl transfer-driven transport of substances across a membrane. The transport happens by catalysis of the reaction: protein S-phosphocysteine + sugar(out) = protein cysteine + sugar phosphate(in). This differs from primary and secondary active transport in that the solute is modified during transport.
Identifier: GO:0090563
Parent terms: is a carbohydrate transmembrane transporter activity; is a phosphotransferase activity, alcohol group as acceptor; is a active transmembrane transporter activity
Child terms with annotated genes: protein-phosphocysteine-glucose phosphotransferase system transporter activity (2); protein-phosphocysteine-mannitol phosphotransferase system transporter activity (1); protein-phosphocysteine-N,N'-diacetylchitobiose phosphotransferase system transporter activity (2); protein-phosphocysteine-mannosylglycerate-phosphotransferase system transporter activity (1); protein-phosphocysteine-D-fructose-phosphotransferase system transporter activity (4); protein-phosphocysteine-galactitol-phosphotransferase system transporter activity (2); protein-phosphocysteine-L-ascorbate-phosphotransferase system transporter activity (5); protein-phosphocysteine-N-acetylglucosamine phosphotransferase system transporter activity (1); protein-phosphocysteine-glucosamine phosphotransferase system transporter activity (1); protein-phosphocysteine-N-acetylmuramate phosphotransferase system transporter activity (1); protein-phosphocysteine-trehalose phosphotransferase system transporter activity (3)
